# fluoride transmembrane transporter activity

Organism: Nakaseomyces glabratus CBS 138
Source: Gene Ontology annotations
Aspect: molecular function
Evidence codes: IEA electronic annotation

Enables the transfer of fluoride from one side of a membrane to the other.

Genes annotated directly (1):
- CAGL0D04422g: enables, IEA

Identifier: GO:1903425
Parent terms: is a monoatomic anion transmembrane transporter activity
